Organism: Bos taurus
Source: Gene Ontology annotations
Aspect: cellular component
Evidence codes: IEA electronic annotation; ISS sequence or structural similarity

Genes annotated directly (1):
- PYCARD (PYD and CARD domain containing): part of, IEA; ISS

GO term: NLRP6 inflammasome complex
An inflammasome complex that consists of NLRP6, PYCARD/ASC and caspase-1 or caspase-4/caspase-11.
Identifier: GO:0140738
Parent terms: is a canonical inflammasome complex
